Organism: Homo sapiens
Source: miEAA, GO Annotations indirect mature

microRNAs (499):
hsa-miR-3128, hsa-miR-331-3p, hsa-miR-8082, hsa-miR-302a-5p, hsa-miR-4650-3p, hsa-miR-4770, hsa-miR-561-3p, hsa-miR-3681-3p, hsa-miR-29c-3p, hsa-miR-4446-3p, hsa-miR-92a-3p, hsa-miR-454-3p, hsa-miR-4681, hsa-miR-4463, hsa-miR-186-5p, hsa-miR-4738-5p, hsa-miR-6746-3p, hsa-miR-184, hsa-miR-216b-3p, hsa-miR-3127-5p, hsa-miR-4500, hsa-miR-2681-5p, hsa-miR-324-5p, hsa-miR-4705, hsa-miR-7-2-3p,
hsa-miR-4713-5p, hsa-miR-181a-5p, hsa-miR-429, hsa-miR-519c-3p, hsa-miR-505-3p, hsa-miR-520a-5p, hsa-miR-33b-3p, hsa-miR-6504-5p, hsa-miR-142-3p, hsa-miR-330-3p, hsa-miR-4735-5p, hsa-miR-6819-3p, hsa-miR-6842-3p, hsa-miR-6862-3p, hsa-miR-5189-5p, hsa-miR-301a-3p, hsa-miR-4495, hsa-miR-200b-3p, hsa-miR-6877-3p, hsa-miR-17-5p, hsa-miR-383-5p, hsa-miR-363-3p, hsa-miR-7110-3p, hsa-miR-629-3p, hsa-miR-3619-5p,
hsa-miR-129-5p, hsa-miR-519a-3p, hsa-miR-4659a-3p, hsa-miR-3666, hsa-miR-197-3p, hsa-miR-542-3p, hsa-miR-762, hsa-miR-409-3p, hsa-miR-6868-3p, hsa-miR-6784-3p, hsa-miR-323a-3p, hsa-miR-4649-3p, hsa-miR-4295, hsa-miR-326, hsa-miR-424-5p, hsa-miR-338-5p, hsa-miR-6858-3p, hsa-miR-4674, hsa-miR-362-3p, hsa-miR-6795-5p, hsa-miR-6771-3p, hsa-miR-3529-5p, hsa-miR-4426, hsa-miR-502-3p, hsa-miR-1237-3p,
hsa-miR-124-3p, hsa-miR-6885-5p, hsa-miR-155-5p, hsa-miR-515-3p, hsa-miR-4676-5p, hsa-miR-30a-5p, hsa-miR-1468-3p, hsa-miR-520h, hsa-miR-548f-5p, hsa-miR-101-3p, hsa-miR-4267, hsa-miR-532-3p, hsa-miR-1915-3p, hsa-miR-6838-5p, hsa-miR-3692-5p, hsa-miR-6501-3p, hsa-miR-7162-3p, hsa-miR-8485, hsa-miR-4758-3p, hsa-miR-133a-3p, hsa-miR-487a-3p, hsa-miR-524-5p, hsa-miR-6742-3p, hsa-miR-1202, hsa-miR-16-5p,
hsa-miR-6753-3p, hsa-miR-3157-3p, hsa-miR-4695-3p, hsa-miR-301b-3p, hsa-miR-223-3p, hsa-miR-4804-5p, hsa-miR-760, hsa-miR-221-3p, hsa-miR-520g-3p, hsa-miR-4494, hsa-miR-6749-3p, hsa-miR-8060, hsa-miR-5196-5p, hsa-miR-550a-3-5p, hsa-miR-6734-3p, hsa-miR-3140-5p, hsa-miR-148b-3p, hsa-miR-4505, hsa-miR-603, hsa-miR-6859-5p, hsa-miR-3169, hsa-miR-192-3p, hsa-miR-548aw, hsa-miR-6758-3p, hsa-miR-484,
hsa-miR-6789-3p, hsa-miR-6851-5p, hsa-miR-185-3p, hsa-miR-4762-3p, hsa-miR-6131, hsa-miR-6807-5p, hsa-miR-1247-3p, hsa-miR-5007-5p, hsa-miR-557, hsa-miR-4685-5p, hsa-miR-199a-5p, hsa-miR-6748-3p, hsa-let-7d-5p, hsa-miR-4722-5p, hsa-miR-519e-3p, hsa-miR-4421, hsa-miR-145-5p, hsa-miR-4534, hsa-miR-3158-3p, hsa-miR-4528, hsa-miR-128-3p, hsa-miR-6802-3p, hsa-miR-495-3p, hsa-miR-4468, hsa-miR-924,
hsa-miR-6816-5p, hsa-let-7c-5p, hsa-miR-29b-3p, hsa-miR-3918, hsa-miR-5696, hsa-miR-224-5p, hsa-miR-7109-5p, hsa-miR-3943, hsa-miR-5011-5p, hsa-miR-26b-5p, hsa-miR-6778-3p, hsa-miR-4647, hsa-miR-651-5p, hsa-miR-3646, hsa-miR-7107-3p, hsa-miR-4451, hsa-miR-376a-3p, hsa-miR-6516-3p, hsa-miR-3938, hsa-miR-548e-5p, hsa-miR-5586-5p, hsa-miR-4486, hsa-miR-4314, hsa-miR-1-3p, hsa-miR-4707-5p,
hsa-miR-545-3p, hsa-miR-1285-3p, hsa-miR-4325, hsa-miR-6500-3p, hsa-miR-6873-3p, hsa-miR-367-3p, hsa-miR-3064-5p, hsa-miR-103a-3p, hsa-miR-23b-3p, hsa-miR-539-5p, hsa-miR-92b-3p, hsa-miR-328-5p, hsa-miR-504-3p, hsa-miR-99a-5p, hsa-miR-19b-3p, hsa-miR-4662b, hsa-miR-6893-3p, hsa-miR-4284, hsa-miR-525-5p, hsa-miR-6886-3p, hsa-miR-652-3p, hsa-miR-1911-3p, hsa-miR-4706, hsa-miR-7-1-3p, hsa-miR-423-3p,
hsa-miR-486-5p, hsa-miR-6764-5p, hsa-miR-24-3p, hsa-miR-579-3p, hsa-miR-874-3p, hsa-miR-6753-5p, hsa-miR-4310, hsa-miR-626, hsa-miR-5688, hsa-miR-5699-3p, hsa-miR-6499-3p, hsa-miR-3652, hsa-miR-4778-3p, hsa-miR-3689d, hsa-miR-1207-5p, hsa-miR-761, hsa-miR-552-5p, hsa-miR-3685, hsa-miR-4303, hsa-miR-19a-3p, hsa-miR-1256, hsa-miR-2355-5p, hsa-miR-6818-3p, hsa-miR-6088, hsa-miR-3914,
hsa-miR-17-3p, hsa-miR-4458, hsa-miR-4755-3p, hsa-miR-6848-5p, hsa-miR-5001-5p, hsa-miR-8062, hsa-miR-2861, hsa-miR-5787, hsa-miR-5006-3p, hsa-miR-377-5p, hsa-miR-133a-5p, hsa-miR-1207-3p, hsa-miR-519b-3p, hsa-miR-4265, hsa-miR-4524a-3p, hsa-miR-218-5p, hsa-miR-548at-5p, hsa-miR-526b-3p, hsa-miR-214-3p, hsa-miR-4533, hsa-miR-4763-3p, hsa-miR-873-5p, hsa-miR-6516-5p, hsa-miR-938, hsa-miR-25-3p,
hsa-miR-6792-5p, hsa-miR-3919, hsa-miR-216a-5p, hsa-miR-379-5p, hsa-miR-218-1-3p, hsa-miR-6793-3p, hsa-miR-155-3p, hsa-let-7f-5p, hsa-miR-7703, hsa-miR-15b-5p, hsa-miR-122b-3p, hsa-miR-5088-3p, hsa-miR-190a-3p, hsa-miR-4786-5p, hsa-miR-4492, hsa-let-7a-5p, hsa-let-7b-5p, hsa-miR-195-5p, hsa-miR-3667-3p, hsa-miR-375-3p, hsa-miR-4317, hsa-miR-1238-3p, hsa-miR-4496, hsa-miR-6846-5p, hsa-miR-593-3p,
hsa-miR-4632-3p, hsa-miR-4680-3p, hsa-miR-4776-3p, hsa-miR-2392, hsa-miR-5698, hsa-miR-152-3p, hsa-miR-590-3p, hsa-miR-133b, hsa-miR-4802-5p, hsa-miR-4763-5p, hsa-miR-550a-5p, hsa-miR-3664-5p, hsa-miR-6868-5p, hsa-miR-4465, hsa-miR-204-5p, hsa-miR-137-3p, hsa-miR-376c-3p, hsa-miR-4720-5p, hsa-miR-6813-5p, hsa-miR-670-3p, hsa-miR-3972, hsa-miR-1260b, hsa-miR-519d-3p, hsa-miR-6805-5p, hsa-miR-32-5p,
hsa-miR-4690-3p, hsa-miR-6787-5p, hsa-miR-503-5p, hsa-miR-1248, hsa-miR-5580-3p, hsa-miR-320a-3p, hsa-miR-7856-5p, hsa-miR-548x-5p, hsa-let-7g-5p, hsa-miR-548ah-5p, hsa-miR-6883-3p, hsa-miR-627-3p, hsa-miR-1909-3p, hsa-miR-370-3p, hsa-miR-5697, hsa-miR-4430, hsa-miR-7113-5p, hsa-miR-608, hsa-miR-514a-5p, hsa-miR-202-3p, hsa-miR-4297, hsa-miR-4524a-5p, hsa-miR-98-5p, hsa-miR-21-3p, hsa-miR-2115-5p,
hsa-miR-4682, hsa-miR-20a-3p, hsa-miR-1271-3p, hsa-miR-3196, hsa-miR-4697-3p, hsa-miR-3120-3p, hsa-miR-3180-5p, hsa-miR-330-5p, hsa-miR-4322, hsa-miR-3944-5p, hsa-miR-93-5p, hsa-miR-5589-3p, hsa-miR-374a-5p, hsa-miR-6801-5p, hsa-miR-1224-3p, hsa-miR-9-5p, hsa-miR-1297, hsa-miR-448, hsa-miR-7158-5p, hsa-miR-6849-3p, hsa-miR-6882-5p, hsa-miR-4659b-3p, hsa-miR-21-5p, hsa-miR-329-5p, hsa-miR-1908-5p,
hsa-miR-1260a, hsa-miR-583, hsa-miR-329-3p, hsa-miR-4498, hsa-miR-646, hsa-miR-29a-3p, hsa-miR-6852-5p, hsa-miR-6887-5p, hsa-miR-4749-5p, hsa-miR-6876-3p, hsa-miR-130a-3p, hsa-miR-4323, hsa-miR-4656, hsa-miR-1277-5p, hsa-miR-622, hsa-miR-185-5p, hsa-miR-4673, hsa-miR-877-5p, hsa-miR-507, hsa-miR-5694, hsa-miR-4755-5p, hsa-miR-548az-5p, hsa-miR-6860, hsa-miR-138-5p, hsa-miR-93-3p,
hsa-miR-497-5p, hsa-miR-4793-5p, hsa-miR-345-3p, hsa-miR-1278, hsa-miR-18a-3p, hsa-miR-1251-3p, hsa-miR-6837-5p, hsa-miR-5681b, hsa-miR-3916, hsa-miR-501-3p, hsa-miR-4714-5p, hsa-miR-107, hsa-miR-3125, hsa-miR-4736, hsa-miR-335-5p, hsa-miR-211-5p, hsa-miR-4276, hsa-miR-5008-5p, hsa-miR-130b-3p, hsa-miR-4296, hsa-miR-4489, hsa-miR-548p, hsa-miR-206, hsa-miR-3180-3p, hsa-miR-4698,
hsa-miR-106a-5p, hsa-miR-548t-5p, hsa-miR-1283, hsa-miR-5693, hsa-miR-23a-3p, hsa-miR-5587-5p, hsa-miR-548c-3p, hsa-miR-4789-5p, hsa-miR-302c-5p, hsa-miR-5689, hsa-miR-216a-3p, hsa-miR-5006-5p, hsa-miR-27a-3p, hsa-miR-4678, hsa-miR-4524b-5p, hsa-miR-126-3p, hsa-miR-6783-3p, hsa-miR-3941, hsa-miR-27b-3p, hsa-miR-586, hsa-miR-6787-3p, hsa-miR-3187-5p, hsa-miR-1343-3p, hsa-miR-4747-5p, hsa-miR-26a-5p,
hsa-miR-6086, hsa-miR-548n, hsa-miR-657, hsa-miR-939-3p, hsa-miR-20b-5p, hsa-miR-500b-3p, hsa-miR-106b-5p, hsa-miR-4437, hsa-miR-4789-3p, hsa-miR-7150, hsa-miR-6894-3p, hsa-miR-10a-5p, hsa-miR-6817-3p, hsa-miR-5088-5p, hsa-miR-5581-5p, hsa-miR-4799-3p, hsa-miR-1178-3p, hsa-miR-3194-5p, hsa-let-7i-5p, hsa-miR-466, hsa-miR-4293, hsa-miR-663a, hsa-miR-148a-3p, hsa-miR-5683, hsa-miR-664b-3p,
hsa-miR-15a-5p, hsa-miR-6722-3p, hsa-miR-7-5p, hsa-miR-520d-5p, hsa-miR-3609, hsa-miR-637, hsa-miR-20a-5p, hsa-miR-6895-3p, hsa-miR-143-3p, hsa-miR-5588-5p, hsa-miR-7154-5p, hsa-miR-30c-5p, hsa-miR-575, hsa-miR-3665, hsa-miR-140-5p, hsa-miR-1286, hsa-miR-299-3p, hsa-miR-3924, hsa-miR-1193, hsa-miR-548g-5p, hsa-miR-455-5p, hsa-miR-3180, hsa-miR-6085, hsa-miR-1252-3p, hsa-miR-143-5p,
hsa-miR-4283, hsa-miR-4643, hsa-miR-548aj-5p, hsa-miR-122-5p, hsa-miR-31-3p, hsa-miR-5680, hsa-miR-4731-5p, hsa-miR-612, hsa-miR-4775, hsa-miR-335-3p, hsa-miR-623, hsa-miR-6845-3p, hsa-miR-6721-5p, hsa-miR-3663-3p, hsa-miR-338-3p, hsa-miR-7157-5p, hsa-miR-378g, hsa-miR-5685, hsa-miR-215-3p, hsa-miR-3658, hsa-miR-4740-5p, hsa-miR-4536-5p, hsa-miR-455-3p, hsa-let-7e-5p

microRNA set: positive regulation of filopodium assembly (GO:0051491)
